Organism: Sus scrofa
Source: Gene Ontology annotations
Aspect: cellular component
Evidence codes: IEA electronic annotation; ISS sequence or structural similarity

Genes annotated directly (2):
- CHGA (chromogranin A): located in, IEA; ISS
- NPY (neuropeptide Y): located in, ISS; IEA

Genes annotated directly: is active in, IEA (9):
- DVL1 (dishevelled segment polarity protein 1)
- OPRD1 (opioid receptor delta 1)
- SCG2 (secretogranin II)
- ADRB1 (adrenoceptor beta 1)
- P2RX2 (purinergic receptor P2X 2)
- PDYN (prodynorphin)
- CACNA2D1 (calcium voltage-gated channel auxiliary subunit alpha2delta 1)
- PLCB2 (phospholipase C beta 2)
- ADRB2 (adrenoceptor beta 2)

Further genes annotated to more specific terms (4):
- GHRL (ghrelin and obestatin prepropeptide)
- PENK (proenkephalin)
- SYT5 (synaptotagmin 5)
- VPS13A (vacuolar protein sorting 13 homolog A)

GO term: neuronal dense core vesicle
A dense core vesicle (granule) that is part of a neuron. These vesicles typically contain neuropeptides. They can be found in all parts of neurons, including the soma, dendrites, axonal swellings (varicosities) and synaptic terminals.
Identifier: GO:0098992
Parent terms: is a dense core granule
Child terms with annotated genes: neuronal dense core vesicle membrane (1); neuronal dense core vesicle lumen (4)
